Organism: Mus musculus
Source: TransmiR v3, literature

Activated microRNAs (9):
- mmu-mir-466b: PMID 26908462
- mmu-mir-146a: BV2, ChIP; PMID 36040608
- mmu-mir-103-1: HEK-293T, ChIP, Luciferase reporter assay; PMID 37885132
- mmu-mir-29b-2: PMID 25283360
- mmu-mir-29c: PMID 25283360
- mmu-mir-380: N2a, ChIP; PMID 31368498
- mmu-mir-29b-1: PMID 25283360
- mmu-mir-29a: PMID 25283360
- mmu-mir-93: bone marrow-derived macrophages, ChIP; PMID 32641994

Repressed microRNAs (1):
- mmu-mir-214: bone marrow–derived macrophages, ChIP; PMID 34000381

Transcription factor: Nfe2l2 (nuclear factor, erythroid derived 2, like 2)
